# mitotic sister chromatid separation

Organism: Saccharomyces cerevisiae S288C
Source: Gene Ontology annotations
Aspect: biological process
Evidence codes: IDA direct assay

The process in which sister chromatids are physically detached from each other during mitosis.

Genes annotated directly (2):
- ESP1 (separase): involved in, IDA PMID:12123570
- PDS1 (securin): involved in, IDA PMID:12123570

Complexes and other annotated entities (1):
- Separin-securin complex: involved in, IDA PMID:12123570

Identifier: GO:0051306
Synonyms: mitotic sister chromatid resolution; sister chromatid separation during mitosis
Parent terms: is a chromosome separation; is a mitotic cell cycle process; part of mitotic sister chromatid segregation
